Organism: Homo sapiens
Source: ChEA3 tissue library, hematopoietic
Content: genes co-expressed with the factor in samples of this tissue

Co-expressed genes (300):
RPS3AP17, BCRP6, RANP3, RP11-12A20.11, AC124312.1, RP11-467M13.3, BCRP5, TSEN15P1, RP11-12A20.12, AL022345.7, NDUFB5, OR7E23P, OR52B2, AOX2P, RP11-834C11.7, CHRDL2, TMEM81, ST13P20, YBX3P1, ADH6, TMPRSS11CP, GH1, NUP58, KRTAP3-1, SOCS2P1,
RP11-417L14.1, ATP6V1G1P3, NKX6-2, CNGA3, RP11-297B17.2, USP6NL, CACNA1G, LCLAT1, PRKXP1, RP11-414H17.2, RP11-157L3.6, RPL30P5, FAM120A, RPL21P32, RPL13AP6, TIMM9, RPL21P6, BCAP31P1, RP11-444E17.6, SLC35A5, VPREB3, PTDSS1, RP11-157L3.9, XKRYP7, LGI2,
CASD1, FBH1, AP3S1, TMEM135, GOLGA6L2, ACER2, RP11-56H7.2, NTSR2, TAF11, C1QTNF2, FAM197Y7, MED29, CHRNA3, SELENOH, INO80C, CNGA4, HNRNPA1P25, RP11-680L20.1, RP1-232L24.4, PEBP1P2, LYST, RP11-216N14.7, UBE2G1, OR4A6P, KRT15,
RP11-315D16.2, FXYD2, PDE9A, C2orf15, CDC26, RP11-474L23.3, ATF4P4, PPIAL4C, RP11-15J10.1, B3GNT4, PGAM1P11, RP3-476K8.4, VPS33B, RP11-814E24.1, IGHV1OR15-3, TRIM34, FAM186A, EEF1A1P20, AF186192.5, CLLU1, RP11-569G9.7, SULT1A2, ZNF426, KCTD9P5, NCBP2,
CCNG2, CRIPT, TUBBP5, ALDH1L1, AC112220.2, FRG1CP, BUB1P1, CHEK2P4, RP11-1324A7.2, AC090955.5, AC073987.2, NUP210P2, IGHVIII-47-1, UQCC1, HNRNPH1, CLCP1, TPRX1P1, HNRNPA1P38, RNF19BPX, KPLCE, CTD-2538G9.3, OR5G3, CEACAM7, RP11-811O14.1, ST13P6,
RP11-332G1.1, KB-1433G4.1, RP11-672A2.7, RGPD5, B3GNT2P1, ATG12, LTAP1, KICS2, ARNT, UBE2FP3, AC108059.1, TMEM33, TRBJ1-2, SCPEP1, TBK1, KRT18P35, KTI12, RP1-137F1.3, C8orf44, HSFY2, TAS2R4, AMER2, DEFB115, ZBTB1, RNF212B,
SRP19, FAR2P1, IGLVV-66, RPS12P15, ZNF514, BMS1P17, SMIM20, IGLVI-38, NOA1, SV2B, KCTD11, CYB5A, BNIP3P40, DDX4, TVP23B, PRAMEF33, INPP5A, ACAN, PARP4, ZNF74, EEF1A1P36, HARS1, RPS20P10, HNRNPA1P42, BTBD3,
AC004692.5, NPAP1P2, MAP9, UHRF2, ST13P19, RP11-359B20.5, USH2A, BMP7, RBMX2, HMGB1P35, RP11-536C10.26, TAC4, COX19, STPG2, SLC6A2, CTXND1, AC022210.2, RIOK2, CLMN, SLC6A4, TAF7, ZNF548, COA5, KIF13A, AC017083.2,
AC092106.1, RP11-346C16.4, FYCO1, OR7E108P, ZFP82, CDKL1, MINDY2, NPFFR2, CLEC20A, CAMK2G, MDH1, RP11-1085N6.1, RP11-144H23.2, GHR, FGF3, RPL10P5, RP11-458D21.5, DUSP11, HTR2A, TXLNGY, PRKD1, LL0XNC01-37G1.2, ODAPH, MIR9-1HG, CFAP44,
IQCF3, GUSBP9, PDSS2, HMGB1P32, WNT7B, SLC47A2, RP11-363G10.3, ATP10D, FAM169BP, RPS7P4, SHPRH, BLOC1S4, DNAAF6, TOP2B, LEP, LDHAL6DP, RPL23AP1, IFNWP5, CHEK2P5, RP1-138B7.6, MUC17, PDLIM3, RP11-186O14.7, CARF, RP11-453E17.4,
RP11-34P1.1, RNF2P1, RP11-1G11.2, RP11-254A17.1, SETP11, DUS4L, PPP2CA, RP11-308D16.2, ENTHD1, RPL5P14, CBX3P9, RGPD6, MORF4L1P1, DEFB133, ZSCAN10, OTUD6A, SKP2, PIGR, UTRN, AC063976.7, LSM6, CCNI2, SERPINB11, RPL6P30, RP11-751K21.1,
ARX, AP000647.3, RP1-228H13.1, RPS3AP41, RPL30P7, CLCC1, ENO1P2, RP11-2C24.5, USP53, RP1-34B20.19, CHURC1, KIF19, DPH6, ARK2N, AC104308.2, PRORY, PACS2, CLEC17A, LRRC37A6P, PAICSP5, RALGAPA2, TMEM161B, PON2, ATP6V1C1, RP11-561B11.2

Transcription factor: ATF6 (activating transcription factor 6)
